Compounds and their targets, Probes & Drugs
Organism: Homo sapiens

PD092676: SLC6A4 (biochemical pActivity 6.97); HRH3 (biochemical pActivity 8.18)
PD092360: SLC6A4 (biochemical pActivity 6.97); HRH3 (cellular pActivity 7.82)
PD092372: SLC6A4 (biochemical pActivity 6.97); HRH3 (cellular pActivity 7.92)
PD089472: SLC6A4 (biochemical pActivity 7.03); DRD2 (biochemical pActivity 8.08)
PD092400: SLC6A4 (biochemical pActivity 7.03); HRH3 (cellular pActivity 8.43)
CP-53631 hydrochloride: SLC6A4 (biochemical pActivity 7.05); SLC6A2 (biochemical pActivity 7.52); SLC6A3 (biochemical pActivity 7.1)
PD243000: SLC6A4 (biochemical pActivity 7.06)
PD090769: SLC6A4 (biochemical pActivity 7.11); HTR1A (cellular pActivity 8.26)
PD090903: SLC6A4 (biochemical pActivity 7.12; cellular pActivity 6.21); HTR1A (cellular pActivity 7.26)
PD092438: SLC6A4 (biochemical pActivity 7.15); SLC6A2 (biochemical pActivity 7.66)
PD092392: SLC6A4 (biochemical pActivity 7.16); HRH3 (cellular pActivity 7.49)
PD090775: SLC6A4 (biochemical pActivity 7.16; cellular pActivity 6.11); HTR1A (cellular pActivity 7.97)
PD092386: SLC6A4 (biochemical pActivity 7.18); HRH3 (cellular pActivity 7.89)
PD090783: SLC6A4 (biochemical pActivity 7.18); HTR1A (cellular pActivity 7.58)
PD092404: SLC6A4 (biochemical pActivity 7.21); HRH3 (cellular pActivity 7.89)
PD092442: SLC6A4 (biochemical pActivity 7.21); SLC6A2 (biochemical pActivity 7.54)
PD182988: SLC6A4 (biochemical pActivity 7.22)
PD180777: SLC6A4 (biochemical pActivity 7.24; cellular pActivity 7.24)
PD241931: SLC6A4 (biochemical pActivity 7.28); HTR2A (cellular pActivity 6.68)
EB-1020: SLC6A4 (biochemical pActivity 7.3); SLC6A3 (biochemical pActivity 6.72); SLC6A2 (biochemical pActivity 7.44)
PD093058: SLC6A4 (biochemical pActivity 7.38); HRH3 (biochemical pActivity 6.57)
PD092434: SLC6A4 (biochemical pActivity 7.39); SLC6A2 (biochemical pActivity 6.8)
PD090757: SLC6A4 (biochemical pActivity 7.41); HTR1A (cellular pActivity 7.4)
PD090765: SLC6A4 (biochemical pActivity 7.41; cellular pActivity 6.86); HTR1A (cellular pActivity 7.2)
NOMELIDINE: SLC6A4 (biochemical pActivity 7.42)
PD092396: SLC6A4 (biochemical pActivity 7.43); HRH3 (cellular pActivity 7.89)
PD241199: SLC6A4 (biochemical pActivity 7.43); KCNH2 (biochemical pActivity 5.08); HTR2A (biochemical pActivity 6.24)
PD241667: SLC6A4 (biochemical pActivity 7.46); KCNH2 (biochemical pActivity 5.28); HTR2A (biochemical pActivity 6.69)
PD090773: SLC6A4 (biochemical pActivity 7.48; cellular pActivity 6.36); HTR1A (cellular pActivity 7.78)
PD180863: SLC6A4 (biochemical pActivity 7.5)
PD092402: SLC6A4 (biochemical pActivity 7.5); HRH3 (cellular pActivity 8.12)
(R)-Fluoxetine: SLC6A4 (biochemical pActivity 7.51)
PD092398: SLC6A4 (biochemical pActivity 7.51); HRH3 (cellular pActivity 7.89)
PD093312: SLC6A4 (biochemical pActivity 7.55); HRH3 (biochemical pActivity 8.15; cellular pActivity 7.8)
PD092382: SLC6A4 (biochemical pActivity 7.58); HRH3 (cellular pActivity 8.0)
PD093340: SLC6A4 (biochemical pActivity 7.62); HRH3 (biochemical pActivity 8.48)
PD231268: SLC6A4 (biochemical pActivity 7.62); SLC6A3 (biochemical pActivity 5.47); HTR2A (cellular pActivity 7.35)
PD241890: SLC6A4 (biochemical pActivity 7.64); KCNH2 (biochemical pActivity 5.42); HTR2A (biochemical pActivity 6.42)
PD090749: SLC6A4 (biochemical pActivity 7.66; cellular pActivity 6.75); HTR1A (cellular pActivity 7.5)
Desmethyl Sibutramine (hydrochloride): SLC6A4 (biochemical pActivity 7.72)
